MITF (Homo sapiens): relations recorded in curated interaction databases

MITF interacts with ADRB2 (IntAct/BioGRID) [PMID 28298427]; AFG1L (BIND) [PMID 15716956]; AKAP12 (BIND) [PMID 15716956]; ALDH8A1 (BIND) [PMID 15716956]; APP (BioGRID) [PMID 21832049]; ATG16L1 (BioGRID) [PMID 37689310]; BRD2 (BIND) [PMID 15716956]; BTRC (BioGRID) [PMID 36608670]; CAGE1 (BIND) [PMID 15716956]; CCN2 (BIND) [PMID 15716956]; CDK2 (BIND) [PMID 15607961]; CDKN1A (BIND) [PMID 15716956]; CGAS (BIND) [PMID 15716956]; CITED2 (BIND) [PMID 15716956]; CLK4 (BioGRID) [PMID 35092699]; CNR1 (BIND) [PMID 15716956]; CTNNB1 (HPRD) [PMID 15729346]; EBP (IntAct/BioGRID) [PMID 21988832]; EEF1A1 (BIND) [PMID 15716956]; ELAVL1 (BioGRID) [PMID 19322201]; EP300 (BioGRID/HPRD) [PMID 9660747]; EPAS1 (BioGRID) [PMID 23275444]; ERG (IntAct/BioGRID) [PMID 35140242]; EZR (BIND) [PMID 15716956]; FBXO7 (BioGRID) [PMID 27503909].
MITF interacts with FBXW11 (BioGRID) [PMID 36608670]; FHL2 (BioGRID) [PMID 33961781]; FOS (BioGRID/HPRD) [PMID 9918847]; FOXO3 (BIND) [PMID 15716956]; FOXP4 (BIND) [PMID 15716956]; GJA1 (BIND) [PMID 15716956]; GSK3B (HPRD) [PMID 10587587]; H2AC6 (BIND) [PMID 15716956]; H2BC11 (BIND) [PMID 15716956]; H2BC13 (BIND) [PMID 15716956]; H4C1 (BioGRID) [PMID 30804502]; H4C11 (BioGRID) [PMID 30804502]; H4C12 (BioGRID) [PMID 30804502]; H4C13 (BioGRID) [PMID 30804502]; H4C14 (BioGRID) [PMID 30804502]; H4C15 (BioGRID) [PMID 30804502]; H4C16 (BioGRID) [PMID 30804502]; H4C2 (BioGRID) [PMID 30804502]; H4C3 (BioGRID) [PMID 30804502]; H4C4 (BioGRID) [PMID 30804502]; H4C5 (BioGRID) [PMID 30804502]; H4C6 (BioGRID) [PMID 30804502]; H4C8 (BioGRID) [PMID 30804502]; H4C9 (BioGRID) [PMID 30804502]; HINT1 (BioGRID) [PMID 22647378].
MITF interacts with HK3 (IntAct/BioGRID) [PMID 21988832]; HLA-A (BIND) [PMID 15716956]; ITPR3 (BIND) [PMID 15716956]; KLHL20 (IntAct/BioGRID) [PMID 28514442]; LAMA4 (BIND) [PMID 15716956]; LEF1 (BioGRID/HPRD) [PMID 12032083, 12048204]; MAP3K7 (BIND) [PMID 15716956]; MAPK1 (HPRD) [PMID 9440696]; MAPK14 (HPRD) [PMID 11792706]; MARK3 (BioGRID) [PMID 20058232]; MDFI (BIND) [PMID 15716956]; ME1 (BIND) [PMID 15716956]; MTO1 (BIND) [PMID 15716956]; OSTM1 (BIND) [PMID 15716956]; OTX2 (HPRD) [PMID 12663655]; PATZ1 (BioGRID/HPRD) [PMID 11751862]; PAX3 (HPRD) [PMID 15729346]; PAX6 (BioGRID/HPRD) [PMID 11350962]; PDE10A (BIND) [PMID 15716956]; PIAS1 (BioGRID) [PMID 16029420]; PIAS2 (BioGRID) [PMID 16029420]; PIAS3 (BioGRID/HPRD) [PMID 11709556, 16029420]; PML (BioGRID) [PMID 34795231]; PRICKLE4 (BIND) [PMID 15716956]; PSMD14 (BioGRID) [PMID 20058232].
MITF interacts with RB1 (BIND) [PMID 15716956]; RBM6 (IntAct/BioGRID) [PMID 28514442, 33961781]; RBPJ (IntAct) [PMID 24084807]; RIOK1 (BIND) [PMID 15716956]; RNGTT (BIND) [PMID 15716956]; RPL39 (BIND) [PMID 15716956]; RPS6KA1 (HPRD) [PMID 10673502]; RPTOR (BioGRID) [PMID 36608670]; RRAGA (BioGRID) [PMID 36608670]; RRAGC (BioGRID) [PMID 36608670]; SEC63 (BIND) [PMID 15716956]; SGK1 (BIND) [PMID 15716956]; SNX3 (BIND) [PMID 15716956]; SOX2 (IntAct/BioGRID) [PMID 35140242]; SP7 (IntAct/BioGRID) [PMID 35140242]; SPI1 (BioGRID/HPRD) [PMID 9918847]; SQSTM1 (BioGRID) [PMID 35092699]; STUB1 (IntAct/BioGRID) [PMID 21988832]; SUMO1 (IntAct/DIP/BioGRID/HPRD) [PMID 10694430, 15507434, 16029420, 22012259]; TFE3 (IntAct/BioGRID/HPRD) [PMID 11818452, 11930005, 15507434, 28514442, 33961781]; TFEB (BIND/IntAct/BioGRID/HPRD) [PMID 9806910, 15507434, 15716956, 26496610, 28514442, 33961781]; TFEC (BioGRID/HPRD) [PMID 11818452]; TNF (BIND) [PMID 15716956]; TNFAIP3 (BIND) [PMID 15716956]; TRERF1 (BIND) [PMID 15716956].
MITF interacts with TRIM25 (BioGRID) [PMID 29117863]; UBE2I (BioGRID/HPRD) [PMID 10694430, 16029420]; UCHL1 (BioGRID) [PMID 28392346]; ULBP3 (BIND) [PMID 15716956]; USP13 (BioGRID) [PMID 34179099]; VIRMA (BioGRID) [PMID 29507755]; WRNIP1 (BIND) [PMID 15716956]; XCL1 (IntAct) [PMID 33179750]; XPO1 (BioGRID) [PMID 26673895]; YWHAB (IntAct/BioGRID) [PMID 28514442, 33961781]; YWHAG (IntAct/BioGRID) [PMID 28514442, 33961781]; YWHAH (IntAct/BioGRID) [PMID 28514442, 33961781]; YWHAZ (IntAct) [PMID 16822840].